Organism: Homo sapiens
Source: miEAA, miRTarBase mature

microRNAs (61):
- hsa-let-7a-5p
- hsa-let-7b-5p
- hsa-let-7c-5p
- hsa-miR-103a-3p
- hsa-miR-107
- hsa-miR-10b-3p
- hsa-miR-128-3p
- hsa-miR-1301-3p
- hsa-miR-140-3p
- hsa-miR-145-3p
- hsa-miR-16-5p
- hsa-miR-2116-5p
- hsa-miR-216a-3p
- hsa-miR-22-5p
- hsa-miR-221-3p
- hsa-miR-26a-5p
- hsa-miR-27a-3p
- hsa-miR-27b-3p
- hsa-miR-3065-3p
- hsa-miR-3125
- hsa-miR-3152-3p
- hsa-miR-33a-3p
- hsa-miR-3616-3p
- hsa-miR-3677-5p
- hsa-miR-3681-3p
- hsa-miR-3916
- hsa-miR-3927-3p
- hsa-miR-3973
- hsa-miR-409-3p
- hsa-miR-4317
- hsa-miR-4436b-3p
- hsa-miR-4451
- hsa-miR-4477a
- hsa-miR-451b
- hsa-miR-4632-5p
- hsa-miR-4668-3p
- hsa-miR-4677-5p
- hsa-miR-4694-5p
- hsa-miR-4701-5p
- hsa-miR-4736
- hsa-miR-4766-3p
- hsa-miR-4779
- hsa-miR-483-3p
- hsa-miR-484
- hsa-miR-5047
- hsa-miR-548c-3p
- hsa-miR-5693
- hsa-miR-588
- hsa-miR-609
- hsa-miR-6721-5p
- hsa-miR-6735-5p
- hsa-miR-6804-5p
- hsa-miR-6828-5p
- hsa-miR-6831-5p
- hsa-miR-6859-5p
- hsa-miR-6879-5p
- hsa-miR-7156-3p
- hsa-miR-7843-5p
- hsa-miR-7974
- hsa-miR-877-5p
- hsa-miR-92a-3p

microRNA set: RPS24
